# potassium ion export across plasma membrane

Organism: Danio rerio
Source: Gene Ontology annotations
Aspect: biological process
Evidence codes: IBA biological aspect of ancestor

The directed movement of potassium ions from inside of a cell, across the plasma membrane and into the extracellular region.

Genes annotated directly (2):
- kcnd3 (potassium voltage-gated channel subfamily D member 3): involved in, IBA
- kcne4 (potassium voltage-gated channel subfamily E regulatory subunit 4): involved in, IBA

Identifier: GO:0097623
Synonyms: potassium export across plasma membrane; potassium ion export from cell
Parent terms: is a potassium ion transmembrane transport; is a export across plasma membrane
